Transcription factor: ZFP1 (ZFP1 zinc finger protein)
Species: Homo sapiens
Database: ChEA3 tissue library, skin
Content: genes co-expressed with the factor in samples of this tissue

Co-expressed genes (300):
RP3-343K2.4, RP11-100G15.10, KRT8P39, RP11-144G6.13, RP11-548N1.1, AC213203.1, CTD-2349P21.1, RGPD4, RP13-313G19.2, SEPTIN7P1, AP000357.4, CTD-2008P7.5, RPS23P3, COP1P1, ZNF836, RSL24D1P5, RPL7P30, RP1-181J22.1, NDUFA5P6, GTF2IP14, SDHCP4, AC005042.2, RP11-63K6.1, CXXC1P1, ATP5F1AP8,
ZNF619P1, PSMC1P12, RP11-589F5.4, CYCSP39, HNRNPFP1, UQCRHP2, RP11-10A2.1, RP11-434I12.5, RAD51B, IGHVIII-44, RP11-325L12.3, RP11-1281K21.2, RP11-420C9.1, GS1-259H13.13, AC009274.6, MRPL15P1, CYCSP24, AC018880.2, RP1-228H13.2, RP11-1007J8.1, E2F6P1, PTH2, RP11-810H18.1, UBXN2B, AIMP1P1,
PCNAP3, RPL35P8, NOAZFP, RP1-290I10.2, RP5-1119A7.11, AC023491.2, RP1-101G11.2, NMBR, RP11-340I6.5, SDAD1, RP11-84H6.1, RP3-520B18.1, SNRPCP2, AC011753.6, ARL2BPP3, DDX6P1, AL772307.1, ZNF181, SETP4, FAM209A, FAM120B, ZNF137P, ATP5PBP3, FNTAP1, NT5C1B-RDH14,
OR2A1, PSMC1P6, CTD-2124B8.2, RP4-730K3.3, RPS3P7, NEFHP1, OR7E39P, NLRP5, RP4-641G12.4, ZKSCAN2, ARGFX, RP11-293I14.2, ATP5PDP2, SLC25A5P4, THG1L, CBX3P9, ARMC1, RP11-567O18.1, RP11-680G24.1, TBC1D31, MRPL50, RP11-467M13.2, C1QTNF4, BCLAF1P1, FNDC9,
RP11-347C12.8, RP11-159H3.1, QRSL1P3, GBP3, CYP3A7, PLRG1, AP000797.1, PTEN, RP5-1056L3.3, RP11-618P17.4, MYH15, SOD1P3, SNX18P1Y, TMOD1, CTD-2063L20.1, GLRX2, SLC51A, FOXD4, CTC-448F2.6, RPS27P27, RP11-262H14.11, SNORC, RP11-113A11.1, HSPE1P22, NEK3,
RP11-111F5.2, TMEM161BP1, MRPL50P4, GTF3AP5, RP11-439L8.2, KB-67B5.12, MSANTD4, EEF1A1P34, ZNF14, NAE1, ACTG1P21, HMGB1P26, HEATR6, AC092155.1, EIF4A2P5, RP11-673D15.9, AC064850.4, RPL13AP23, RP11-175P13.3, MIA-RAB4B, RP11-305O4.2, RP11-405F3.2, SNX29P1, SLC22A16, RP11-340E6.1,
SMARCAL1, PON2, AC006994.1, DNAAF11, RPL35AP32, HEXIM2, EIF2D, PIGFP1, AC133551.1, BZW1P1, KRT18P47, KLF2P1, KIZ, RP11-1021N1.1, BTF3P13, RPSAP2, NPM1P23, TP53TG3F, RASL12, ZNF679, RP11-62J1.3, RP11-340I6.6, AF001550.9, GS1-257G1.1, RP11-429P3.2,
RP1-179N16.3, AC006026.9, SUB1P3, RPF1, HNRNPA1P23, FASTKD1, AC092106.1, RP11-129H15.1, RP11-190G13.4, MRPL35, PKMP5, ZNF286A, RP11-561O4.1, ZFP82, VIPAS39, RPS24P17, ACTP1, HNRNPA1P6, ARMC10P1, IWS1, AP000295.9, RPL36AP41, SUCLA2P1, ADPRM, AC004938.5,
RP11-724O16.1, RP3-486D24.1, ZNF277, RP11-611O2.3, TRMT10C, RP11-339B21.8, YWHAEP1, FAM86LP, RPS5P7, PPIAL4A, RP11-158O16.1, MAGEH1, AC097523.3, EIF4A1P7, CTD-2320J21.1, SYNJ2BP, MYL12BP2, COPS2, RPL3P12, RPL35AP30, ATF4P1, ATF4P2, POLHP1, PFKM, AC069154.4,
HSPE1-MOB4, NOC2LP1, ACTG1P23, EEF1A1P3, KIAA1586, EEF1A1P28, HPF1, ADGRE1, RP11-58A17.2, ASS1P4, DNAJC19P6, FGF7P1, AC017079.3, RP11-589M4.4, RPS12P24, BNIP3P17, TP53TG3C, PLA2G12AP1, SLC25A51P3, FCF1P5, MTIF2, SMCO4, SCFD1, AC067945.3, EEF1GP5,
SETP9, SAR1A, S100PBP, ZNF585A, RPL27AP8, RP11-170M17.2, DHX29, DUX4L27, SLC22A11, RP11-1415C14.4, FAM86MP, HSPA8P11, SNX18P26, NDUFA5P12, VSIG10, DENND10P1, RARS2, MAP2K1P1, RP11-1348G14.7, RPL7AP25, ENPP7P5, SDHAP2, STARD3NL, RPL7P8, EEF1A1P38,
EEF1A1, CCT8, RP11-534L6.3, HMGB1P9, AF196972.4, RP11-108B14.4, RP11-77P16.1, SNRPD2P1, FTH1P23, ZNF484, GTF2IP5, MTCH2, PDCL3P7, ABCE1, MIMS1, HMGB1P37, MRPS35, ACTL7A, RPL4P6, SLX4IP, PIGW, C2orf66, PRRT1, HNRNPA1P28, EIF5AP2
